# histone H2BS36 kinase activity

Organism: Sus scrofa
Source: Gene Ontology annotations
Aspect: molecular function
Evidence codes: IEA electronic annotation; ISS sequence or structural similarity

Catalysis of the reaction: histone H2B-serine (position 36) + ATP = histone H2B-phosphoserine (position 36) + ADP. This reaction is the addition of a phosphate group to the serine residue at position 36 of histone H2B.

Genes annotated directly (2):
- PRKAA1 (protein kinase AMP-activated catalytic subunit alpha 1): enables, IEA; ISS
- PRKAA2 (protein kinase AMP-activated catalytic subunit alpha 2): enables, IEA

Identifier: GO:0140823
Synonyms: histone H2B-S36 kinase activity; histone kinase activity (H2B-S36 specific)
Parent terms: is a protein serine/threonine kinase activity; is a histone H2B kinase activity
